negative regulation of amyloid precursor protein catabolic process (GO:1902992)
Rattus norvegicus, miEAA, GO Annotations mature

microRNAs (1):
- rno-miR-101a-3p
